Disease: nephrosclerosis
Species: Rattus norvegicus
Database: Rat Genome Database disease ontology annotations
Description: Hardening of the KIDNEY due to infiltration by fibrous connective tissue (FIBROSIS), usually caused by renovascular diseases or chronic HYPERTENSION. Nephrosclerosis leads to renal ISCHEMIA.
Identifier: DOID:11664
Synonyms: Nephroscleroses; renal sclerosis
Parent terms: is a renal hypertension; is a kidney disease
Child terms with annotated genes: Hypertensive Nephrosclerosis (3)
Evidence codes: ISO sequence orthology

Genes annotated directly (19):
- Acta2 (actin alpha 2, smooth muscle): ISO from CTD PMID:30818366
- Adrb1 (adrenoceptor beta 1): disease progression, ISO PMID:19745105
- Alox5 (arachidonate 5-lipoxygenase): ISO from CTD PMID:30818366
- Alpk1 (alpha-kinase 1): ISO from CTD PMID:27542954
- Cd46 (CD46 molecule): ISO from ClinVar
- Cfi (complement factor I): ISO from ClinVar
- Col1a1 (collagen type I alpha 1 chain): ISO from CTD PMID:30818366
- Col3a1 (collagen type III alpha 1 chain): ISO from CTD PMID:30818366
- Col4a5 (collagen type IV alpha 5 chain): ISO from ClinVar PMID:17576681
- Cxcl12 (C-X-C motif chemokine ligand 12): ISO from CTD PMID:30818366
- Cxcr4 (C-X-C motif chemokine receptor 4): ISO from CTD PMID:30818366
- Fgf2 (fibroblast growth factor 2): ISO from CTD PMID:30818366
- Hipk2 (homeodomain interacting protein kinase 2): ISO from CTD PMID:28318631
- Hnf1b (HNF1 homeobox B): ISO from ClinVar PMID:25741868
- Ltb4r (leukotriene B4 receptor): ISO from CTD PMID:30818366
- Mthfr (methylenetetrahydrofolate reductase): ISO PMID:21613384
- Ptgds (prostaglandin D2 synthase): ISO PMID:11882588
- S100a4 (S100 calcium-binding protein A4): ISO from CTD PMID:30818366
- Tgfb1 (transforming growth factor, beta 1): ISO from CTD PMID:30818366

Further genes annotated to more specific terms (3):
Ace, Ace2, Mir214
